Phenotype: thin cortical plate
Species: Mus musculus
Database: Mouse Genome Informatics, Mammalian Phenotype annotations of single-gene genotypes
Description: reduced thickness of the outer neural tube region in which post-mitotic neuroblasts migrate along radial glia to form the adult cortical layers
Identifier: MP:0008441
Parent terms: is a abnormal cortical plate morphology

Genes whose perturbation gives this phenotype (13):
- Pcnt (pericentrin (kendrin)): Pcnt<Gt(RRU388)Byg>/Pcnt<Gt(RRU388)Byg> PMID:25220058
- Cdk5r1 (cyclin dependent kinase 5, regulatory subunit 1): Cdk5r1<tm1Lht>/Cdk5r1<tm1Lht> PMID:9010203
- Chmp1a (charged multivesicular body protein 1A): Chmp1a<Gt(XC472)Byg>/Chmp1a<Gt(XC472)Byg> PMID:30044992
- Pax6 (paired box 6): Pax6<Sey>/Pax6<Sey> PMID:15548580; Pax6<Mhdaaey18>/Pax6<Mhdaaey18> PMID:15548580; Pax6<tm2(Pax6_i5a,Pax2)Xzh>/Pax6<tm2(Pax6_i5a,Pax2)Xzh> PMID:23515312
- Mapk8ip3 (mitogen-activated protein kinase 8 interacting protein 3): Mapk8ip3<tm1Plhn>/Mapk8ip3<tm1Plhn> PMID:15572149
- Psen1 (presenilin 1): Psen1<tm1Shn>/Psen1<tm1Shn> PMID:9160754
- Ranbp1 (RAN binding protein 1): Ranbp1<Gt(S17-6E1)1.1Sor>/Ranbp1<Gt(S17-6E1)1.1Sor> PMID:25452572
- Mcph1 (microcephaly, primary autosomal recessive 1): Mcph1<tm1.1Zqw>/Mcph1<tm1.1Zqw> PMID:21947081
- Thoc2 (THO complex 2): Thoc2<em1Gecz>/Y PMID:38331934
- Arx (aristaless related homeobox): Arx<tm1Kki>/Y PMID:12379852; Arx<tm2Kki>/Y PMID:19605412
- Manf (mesencephalic astrocyte-derived neurotrophic factor): Manf<tm1a(KOMP)Wtsi>/Manf<tm1a(KOMP)Wtsi> PMID:29082311
- Bloc1s2 (biogenesis of lysosomal organelles complex-1, subunit 2): Bloc1s2<tm1Wli>/Bloc1s2<tm1Wli> PMID:27719760
- Xrcc2 (X-ray repair complementing 2): Xrcc2<tm1Jtk>/Xrcc2<tm1Jtk> PMID:11118202
